Organism: Homo sapiens
Source: Harmonizome dataset TargetScan Predicted Nonconserved microRNA Targets
Set type: microRNA
Association: target gene-microRNA associations predicted using nonconserved miRNA seed sequences
Measurement: association by computational motif search

Genes (375):
EIF4ENIF1, SEH1L, CNGA1, HSPH1, ATP6V1B1, IREB2, MRC1, CSTF2T, SREK1IP1, VPS41, SMCHD1, ARL13B, DNAJB14, RPL27A, MAGOHB, HEY2, EEA1, CTBP2, CPAP, SBNO1, PMCH, CCDC73, SLC66A3, P2RY13, SDCBP2,
HACE1, PCDH18, ZNF555, FAM218A, CLSTN2, GJA9, TRMT61B, PROK2, VPS35L, MYO1B, LEKR1, VAPB, GABRB3, ATXN10, DCLRE1B, SLC1A2, SHMT2, GCM2, PLXNA4, RAB39B, JCHAIN, CFAP184, MTSS1, RFX6, MSANTD3-TMEFF1,
PTPN2, CDH13, SH3GL3, NKAPD1, PKD1L2, PDE4DIP, SYNGR3, ZSCAN22, FAM3C, MPV17L2, KLHL9, PBOV1, TMEFF1, ATPSCKMT, RELN, AP2B1, CFAP20DC, DCANP1, ARHGEF37, ABCB1, CTSV, CLEC14A, MSH2, HCFC2, CASP10,
CAP2, KBTBD8, TRIM63, CSF3, ARL14EP, USP7, YPEL5, HMGB1, VASH2, GRM6, RGS2, GOPC, NAP1L1, CSGALNACT1, TSPAN8, HYCC1, WDR33, MINPP1, SERF1B, PCDH10, ATRN, HHLA2, HIF1A, HDHD2, SERF1A,
KDM4E, LMO2, PRKG2, TBC1D23, RAVER2, F11R, STX16, PCDH17, SHISA3, SLU7, ADO, ABCC9, FAM228A, GTF3C3, CHD7, PNP, STK26, ERLIN2, VPS54, WDR35, GRAMD1C, PSMA5, SMC4, TACSTD2, LNX2,
MOSPD1, STX18, ABRACL, MPP3, IKZF1, SLC15A4, GOSR2, ZNF596, SARAF, MED10, DNAL1, PRRG1, VPS36, RPS28, WASHC5, FCRLB, YEATS2, DISC1, LRATD1, SMIM13, RBFOX1, E2F7, PIP4P2, ANKRD31, SLC60A1,
IL1RAP, PRR5L, MAP7D2, MALT1, SLC3A1, LYSMD3, ACLY, SIRT5, SURF6, MPP7, ITM2B, KYNU, TSLIG2, MAPDA, RADIL, GXYLT1, FANCI, RIBC1, ACSL6, TVP23B, TVP23C, ZG16B, HOMEZ, SYNGR2, PLXNC1,
SEPSECS, B3GALNT2, HPGD, PRXL2C, PRPSAP2, SLC36A3, GOLGA8A, ABI3BP, UFC1, RFFL, ABO, GJA3, PDE6A, DENND1B, LOC401052, CENPA, DMRT1, C15orf61, TMEM245, RGS20, CASP7, CC2D2A, MRPS30, NUP160, STK33,
SP100, TMEM215, IKZF3, DDX52, FZD6, SAMD12, THBS4, MTMR2, NOL11, ATP1B1, LRRCC1, HBEGF, USP18, CSTF1, GPR68, OFD1, RAB3IP, PCNX4, XPNPEP3, MAD2L1, RMDN2, QKI, KCNQ2, GALNT13, CLEC4M,
FBXO42, S1PR3, WDR47, STRAP, PRMT3, PEX2, MOSMO, E2F8, POLI, GOLGA6C, MPPE1, CTAGE6, GOLGA8B, FBXO36, TMUB1, C12orf76, TMEM126B, IL27, GPX8, ZNF365, NUP133, DYDC2, IL2RB, CDC27, CBR4,
RBM17, RADX, SECISBP2, TSPEAR, FGF2, NETO1, CTDSPL2, KALRN, CFL2, C5AR1, TMEM33, PUM2, LMBRD2, EIF3J, SLC4A5, CLDN9, DCTN6, SLC35D1, TPK1, RAB8A, IRS2, COMMD3, IL18R1, CXCL2, CTNNB1,
FAM222B, AFM, CHM, DLAT, ETNK1, GYPA, LGI1, RNF19B, GAN, CLDND1, WASF2, ZNF343, MBLAC2, NAP1L2, RANGRF, CD47, SUMO4, POLR3GL, CTAGE4, SENP2, DPY19L1, CTAGE1, SPIN1, CXCL1, MYOT,
SLC12A2, TSPYL5, CTAGE9, UQCRHL, ESYT2, RBL1, SLCO1B3, SPN, KIAA1217, UQCRH, SPRED1, GANC, ATP8A1, CEACAM6, NIPAL3, SYT13, CPNE8, EDNRA, CEACAM7, RELCH, SOAT2, MND1, DDX54, MGRN1, NR1D2,
FMR1, LIFR, LAGE3, ZKSCAN7, MPC2, OR7A5, WWOX, CYBRD1, SBF2, NOTCH2NLA, ZDHHC23, MAML2, EML1, DOCK7, SESN1, SS18L2, AGTR2, MXD1, PRR3, TXNDC9, PEX5L, FAM169BP, MTRF1L, ABCA5, COL19A1,
PRMT2, PAN3, HEYL, GPR155, PIGA, SKIDA1, RMI1, RNF216, SLC26A7, RS1, WDR41, GIMAP1, EOGT, PLCD3, IL22, CLNK, LRRC7, TMCO1, GOLGA6L9, HBP1, CDC45, STAM, RAPGEF6, KTN1, VIPR2

Set: hsa-miR-935
microRNA 935. microRNAs (miRNAs) are short (20-24 nt) non-coding RNAs that are involved in post-transcriptional regulation of gene expression in multicellular organisms by affecting both the stability and translation of mRNAs. miRNAs are transcribed by RNA polymerase II as part of capped and polyadenylated primary transcripts (pri-miRNAs) that can be either protein-coding or non-coding. The primary transcript is cleaved by the Drosha ribonuclease III enzyme to produce an approximately 70-nt stem-loop precursor miRNA (pre-miRNA), which is further cleaved by the cytoplasmic Dicer ribonuclease to generate the mature miRNA and antisense miRNA star (miRNA*) products. The mature miRNA is incorporated into a RNA-induced silencing complex (RISC), which recognizes target mRNAs through imperfect base pairing with the miRNA and most commonly results in translational inhibition or destabilization of the target mRNA. The RefSeq represents the predicted microRNA stem-loop. [provided by RefSeq, Sep 2009] (NCBI Entrez Gene Database, 100126325)
Link: http://www.targetscan.org/cgi-bin/targetscan/vert_70/targetscan.cgi?mirg=hsa-miR-935
